GO term: nuclear polyadenylation-dependent snoRNA catabolic process
Species: Candida albicans SC5314
Database: Gene Ontology annotations
Description: The chemical reactions and pathways occurring in the nucleus and resulting in the breakdown of a small nucleolar RNA (snoRNA) molecule, initiated by the enzymatic addition of a sequence of adenylyl residues (polyadenylation) at the 3' end the target snoRNA.
Identifier: GO:0071036
Parent terms: is a sno(s)RNA catabolic process; is a nuclear RNA surveillance
Aspect: biological process
Evidence codes: IBA biological aspect of ancestor

Genes annotated directly (2):
- RRP6 (exosome nuclease subunit): involved in, IBA
- CAALFM_C109790CA (TRAMP complex RNA-binding subunit): involved in, IBA
